Organism: Xenopus laevis
Source: Gene Ontology annotations
Aspect: molecular function
Evidence codes: IEA electronic annotation

Genes annotated directly: enables, IEA (4):
pip4p1.S, pip4p2.L, pip4p2.S, pip4p1.L

GO term: phosphatidylinositol-4,5-bisphosphate 4-phosphatase activity
Catalysis of the reaction: 1-phosphatidyl-1D-myo-inositol 4,5-bisphosphate + H2O = 1-phosphatidyl-1D-myo-inositol 3-phosphate + phosphate.
Identifier: GO:0034597
Synonyms: 1-phosphatidyl-1D-myo-inositol-4,5-bisphosphate 4-phosphohydrolase activity; phosphatidyl-myo-inositol-4,5-bisphosphate 4-phosphohydrolase activity
Parent terms: is a phosphatidylinositol phosphate 4-phosphatase activity; is a phosphatidylinositol-4,5-bisphosphate phosphatase activity
